myopathy caused by variation in POMGNT2
Homo sapiens, GenCC gene-disease validity submissions

Identifier: MONDO:0700069

Genes (1):
- POMGNT2 (protein O-linked mannose N-acetylglucosaminyltransferase 2 (beta 1,4-)): definitive (autosomal recessive, ClinGen) PMID:22958903 PMID:23929950; strong (autosomal recessive, PanelApp Australia) PMID:22958903 PMID:26060116
